positive regulation of oocyte maturation
Bos taurus, Gene Ontology annotations

Any process that activates or increases the frequency, rate or extent of oocyte maturation.

Identifier: GO:1900195
Synonyms: up regulation of oocyte maturation; up-regulation of oocyte maturation; upregulation of oocyte maturation
Parent terms: is a regulation of oocyte maturation; is a positive regulation of cell maturation; is a positive regulation of reproductive process
Regulates: positively regulates oocyte maturation
Aspect: biological process
Evidence codes: IEA electronic annotation; IMP mutant phenotype

Genes annotated directly (3):
- PTGS2 (prostaglandin-endoperoxide synthase 2): involved in, IMP PMID:21293029
- SIRT2 (sirtuin 2): involved in, IEA
- BNC1 (basonuclin zinc finger protein 1): involved in, IEA
